fibroblast growth factor signaling pathway
Mus musculus, Rat Genome Database Pathway Ontology annotations

The family of fibroblast growth factors (FGF) comprises 22 ligands classified into seven phylogenetic subfamilies and three groups by mode of action: the intracellular intracrine and the extracellular paracrine or canonical and endocrine or hormone-like groups. The paracrine subfamilies signal via the fibroblast growth factor receptors (FGFR), receptor tyrosine kinases (RTK). The endocrine subfamily is FGFR-dependent but the affinity towards the receptors is low and it relies on the Klotho family of transmembrane proteins. The intracrine subfamily is FGFR-independent. Overall, the pathway plays important roles during embryonic and postnatal development, neuromodulation, mineral metabolism and homeostasis. Deregulation of the pathway has been associated with neoplastic and metabolic diseases.

Identifier: PW:0000328
Parent terms: is a growth factor signaling pathway
Evidence codes: IDA direct assay; ISO sequence orthology

Genes annotated directly (2):
- Fgfr3 (fibroblast growth factor receptor 3): ISO PMID:15231666
- Kl (klotho): IDA PMID:16436388; ISO PMID:16436388

Genes annotated directly: ISO from PID (55):
Akt1, Bglap, Bglap3, Camk2a, Cbl, Cdh1, Cdh2, Ctnnd1, Cttn, Fgf1, Fgf15, Fgf17, Fgf18, Fgf2, Fgf23, Fgf4, Fgf6, Fgf8, Fgf9, Fgfr1, Fgfr2, Fgfr4, Fos, Frs2, Gab1,
Grb2, Hgf, Il17rd, Jun, Klb, Mapk1, Mapk3, Met, Mmp9, Ncam1, Pak4, Pdpk1, Pik3ca, Pik3r1, Plau, Plaur, Plcg1, Ptk2b, Ptpn11, Rps6ka1, Runx2, Sdc2, Shc1, Sos1, Spp1,
Spry2, Src, Ssh1, Stat1, Stat5b
